KYSE-510
Homo sapiens, Harmonizome dataset COSMIC Cell Line Gene CNV Profiles

disease: carcinoma, squamous cell (Cell Line Ontology, CLO_0007135)

Set type: cell line
Association: gene-cell line associations by copy number variation of gene across cell lines
Measurement: copy number variation by microarray

High copy number (103):
- MAPRE2 (microtubule associated protein RP/EB family member 2)
- DTNA (dystrobrevin alpha)
- ZNF271P (zinc finger protein 271, pseudogene)
- MIR3975 (microRNA 3975)
- ZSCAN30 (zinc finger and SCAN domain containing 30)
- ZNF24 (zinc finger protein 24)
- MIR187 (microRNA 187)
- GALNT1 (polypeptide N-acetylgalactosaminyltransferase 1)
- ZNF397 (zinc finger protein 397)
- INO80C (INO80 complex subunit C)
- ZNF396 (zinc finger protein 396)
- SLC39A6 (solute carrier family 39 member 6)
- RPRD1A (regulation of nuclear pre-mRNA domain containing 1A)
- ELP2 (elongator acetyltransferase complex subunit 2)
- C18ORF21
- MOCOS (molybdenum cofactor sulfurase)
- THOC1 (THO complex subunit 1)
- ROCK1P1 (Rho associated coiled-coil containing protein kinase 1 pseudogene 1)
- COLEC12 (collectin subfamily member 12)
- USP14 (ubiquitin specific peptidase 14)
- LINC00470 (long independently transcribed non-coding RNA 470)
- CETN1 (centrin 1)
- DLGAP1-AS4 (DLGAP1 antisense RNA 4)
- DLGAP1-AS3 (DLGAP1 antisense RNA 3)
- ENOSF1 (enolase superfamily member 1)
- YES1 (YES proto-oncogene 1, Src family tyrosine kinase)
- NDC80 (NDC80 kinetochore complex component)
- SMCHD1 (structural maintenance of chromosomes flexible hinge domain containing 1)
- CBX3P2 (CBX3 pseudogene 2)
- CLUL1 (clusterin like 1)
- TYMS (thymidylate synthetase)
- METTL4 (methyltransferase 4, N6-adenosine)
- TGIF1 (TGFB induced factor homeobox 1)
- ADCYAP1 (adenylate cyclase activating polypeptide 1)
- MYL12A (myosin light chain 12A)
- MYL12B (myosin light chain 12B)
- DLGAP1-AS1 (DLGAP1 antisense RNA 1)
- LINC03103 (long independently transcribed non-coding RNA 3103)
- TSHZ3 (teashirt zinc finger homeobox 3)
- KRTAP5-9 (keratin associated protein 5-9)
- KRTAP5-8 (keratin associated protein 5-8)
- KRTAP5-7 (keratin associated protein 5-7)
- KRTAP5-11 (keratin associated protein 5-11)
- ZNF536 (zinc finger protein 536)
- KRTAP5-10 (keratin associated protein 5-10)
- NADSYN1 (NAD synthetase 1)
- TESMIN (testis expressed metallothionein like protein)
- FLJ42102
- DHCR7 (7-dehydrocholesterol reductase)
- CPT1A (carnitine palmitoyltransferase 1A)
- MRPL21 (mitochondrial ribosomal protein L21)
- IGHMBP2 (immunoglobulin mu DNA binding protein 2)
- MRGPRD (MAS related GPR family member D)
- MRGPRF (MAS related GPR family member F)
- RAD21 (RAD21 cohesin complex component)
- RAD21-AS1 (RAD21 antisense RNA 1)
- MIR3610 (microRNA 3610)
- UTP23 (UTP23 small subunit processome component)
- MIR3664 (microRNA 3664)
- SHANK2-AS3 (SHANK2 antisense RNA 3)
- AARD (alanine and arginine rich domain containing protein)
- EIF3H (eukaryotic translation initiation factor 3 subunit H)
- LINC00536 (long independently transcribed non-coding RNA 536)
- TPCN2 (two pore segment channel 2)
- SLC30A8 (solute carrier family 30 member 8)
- MED30 (mediator complex subunit 30)
- MAL2 (mal, T cell differentiation protein 2)
- TNFRSF11B (TNF receptor superfamily member 11b)
- COLEC10 (collectin subfamily member 10)
- CCN3 (cellular communication network factor 3)
- SAMD12-AS1 (SAMD12 antisense RNA 1)
- EXT1 (exostosin glycosyltransferase 1)
- SAMD12 (sterile alpha motif domain containing 12)
- MIR548K (microRNA 548k)
- FADD (Fas associated via death domain)
- SNORA31 (small nucleolar RNA, H/ACA box 31)
- MYEOV (myeloma overexpressed)
- PPFIA1 (PPFI scaffold protein A1)
- CTTN (cortactin)
- ANO1 (anoctamin 1)
- FGF3 (fibroblast growth factor 3)
- FGF4 (fibroblast growth factor 4)
- CCND1 (cyclin D1)
- FGF19 (fibroblast growth factor 19)
- LTO1 (LTO1 maturation factor of ABCE1)
- LPIN2 (lipin 2)
- DUX4 (double homeobox 4)
- LOC727896
- DLGAP1-AS5 (DLGAP1 antisense RNA 5)
- EMILIN2 (elastin microfibril interfacer 2)
- MYOM1 (myomesin 1)
- DLGAP1 (DLG associated protein 1)
- MIR1206 (microRNA 1206)
- MIR1208 (microRNA 1208)
- MIR1205 (microRNA 1205)
- MIR1207 (microRNA 1207)
- LINC02912 (long independently transcribed non-coding RNA 2912)
- POU5F1B (POU class 5 homeobox 1B)
- TRPS1 (transcriptional repressor GATA binding 1)
- SHANK2-AS1 (SHANK2 antisense RNA 1)
- SHANK2 (SH3 and multiple ankyrin repeat domains 2)
- MIR1204 (microRNA 1204)
- PVT1 (Pvt1 oncogene)

Low copy number (17):
- OR2B2 (olfactory receptor family 2 subfamily B member 2)
- ZNF444 (zinc finger protein 444)
- ZSCAN5B (zinc finger and SCAN domain containing 5B)
- ZSCAN5A (zinc finger and SCAN domain containing 5A)
- GALP (galanin like peptide)
- H2AC8 (H2A clustered histone 8)
- H2BC8 (H2B clustered histone 8)
- H1-3 (H1.3 linker histone, cluster member)
- H3C6 (H3 clustered histone 6)
- H3C7 (H3 clustered histone 7)
- CFHR4 (complement factor H related 4)
- ZNF787 (zinc finger protein 787)
- H2AC7 (H2A clustered histone 7)
- H4C5 (H4 clustered histone 5)
- H3C4 (H3 clustered histone 4)
- H2BC7 (H2B clustered histone 7)
- RUNX1 (RUNX family transcription factor 1)
